# embryonic lethality during organogenesis

Organism: Mus musculus
Source: Mouse Genome Informatics, Mammalian Phenotype annotations of single-gene genotypes
Further genes annotated only to more specific terms: 883

death anytime between embryo turning and the completion of organogenesis (Mus: E9-9.5 to less than E14)

Genes whose perturbation gives this phenotype (18):
- Smad2 (SMAD family member 2): Smad2<tm2.1Rob>/Smad2<tm2.1Rob> PMID:12842913; Smad2<tm1Rob>/Smad2<tm2.1Rob> PMID:12842913
- Sall4 (spalt like transcription factor 4): Sall4<Gt(XE027)Byg>/Sall4<+> PMID:16380715
- Raf1 (Raf1 proto-oncogene, serine/threonine kinase): Raf1<TgTn(sb-cHS4,Tyr)2526AOve>/Raf1<TgTn(sb-cHS4,Tyr)2526AOve>
- Pkd1 (polycystin 1, transient receptor potential channel interacting): Pkd1<tm2.1Som>/Pkd1<tm2.1Som> PMID:18263604
- Gps2 (G protein pathway suppressor 2): Gps2<tm1Jsz>/Gps2<tm1Jsz> PMID:25519902
- Mapk14 (mitogen-activated protein kinase 14): Mapk14<tm1.1Dvb>/Mapk14<tm1.1Dvb> PMID:19619499
- Jag1 (jagged 1): Jag1<Mhdahtu>/Jag1<Slalom> PMID:11259677
- Wnt3 (WNT family member 3): Wnt3<tm1Amc>/Wnt3<tm1Amc> PMID:12569130
- Acaca (acetyl-Coenzyme A carboxylase alpha): Acaca<tm1.1Jkus>/Acaca<tm1.1Jkus> PMID:17210641
- L3mbtl2 (L3MBTL2 polycomb repressive complex 1 subunit): L3mbtl2<tm1.2Haho>/L3mbtl2<tm1.2Haho> PMID:22770845
- Brap (BRCA1 associated protein): Brap<tm1.1Yfng>/Brap<tm1.1Yfng> PMID:23673330
- Tmem14c (transmembrane protein 14C): Tmem14c<Gt(E295C12)Wrst>/Tmem14c<Gt(E295C12)Wrst> PMID:25157825
- Dbh (dopamine beta hydroxylase): Dbh<tm1(flpo)Pjen>/Dbh<tm1(flpo)Pjen> PMID:23852112
- Lrpprc (leucine-rich PPR-motif containing): Lrpprc<Gt(AX0080)Wtsi>/Lrpprc<Gt(AX0080)Wtsi> PMID:21880015
- Espl1 (extra spindle pole bodies 1, separase): Espl1<tm2Pzg>/Espl1<tm2Pzg> PMID:18232736
- Capns1 (calpain, small subunit 1): Capns1<tm1Kraj>/Capns1<tm1Kraj>
- Memo1 (mediator of cell motility 1): Memo1<m1Will>/Memo1<m1Will> PMID:26746790
- Notch1 (notch 1): Notch1<tm5(cre/ERT2)Rko>/Notch1<tm5(cre/ERT2)Rko>

Identifier: MP:0006207
Synonyms: embryonic death during organogenesis
Parent terms: is a embryonic lethality
Child terms with annotated genes: embryonic lethality during organogenesis, complete penetrance (724); embryonic lethality during organogenesis, incomplete penetrance (264)
